Organism: Gallus gallus
Source: Gene Ontology annotations
Aspect: molecular function
Evidence codes: IEA electronic annotation

Genes annotated directly (3):
- ABCC1 (ATP binding cassette subfamily C member 1): enables, IEA
- ABCD4 (ATP binding cassette subfamily D member 4): enables, IEA
- LMBRD1 (LMBR1 domain containing 1): enables, IEA

GO term: ABC-type vitamin B12 transporter activity
Enables the transfer of a solute or solutes from one side of a membrane to the other according to the reaction: vitamin B12(out) + ATP + H2O = ADP + an vitamin B12(in) + H+ + phosphate. Vitamin B12 is alkylcob(III)alamin.
Identifier: GO:0015420
Synonyms: ATP-dependent vitamin B12 transmembrane transporter activity; ATPase-coupled cobalamin transmembrane transporter activity; cobalamin ABC transporter; vitamin B12 ABC transporter activity
Parent terms: is a vitamin transmembrane transporter activity; is a ABC-type transporter activity
